Organism: Homo sapiens
Source: Harmonizome dataset JASPAR Predicted Human Transcription Factor Targets 2025
Set type: transcription factor
Association: target gene-transcription factor associations predicted using known transcription factor binding site motifs
Measurement: association by computational motif search

Genes (884):
AKAP17A, DDI2, COPS2, H4C15, GABRA1, ITGA10, FCRLB, OR8I2, OR4K17, OR8U1, API5, NR2F2, CCDC152, MYH4, ZRANB1, SLC9A4, TUSC3, ZFP37, RIPOR1, PGAP4, ETFBKMT, EYS, PLN, GPR141, HTR3E,
OR2T5, MAPRE2, ZFHX4, TRAFD1, DOT1L, PP2D1, NNT, OR5AL1, MRPL48, SPTA1, GPHRA, CATSPERB, DNAI7, OR8H2, H3C7, SSU72L6, GOLGA1, BUB1B-PAK6, FABP9, LIPI, SMR3A, DUSP28, CPA5, PRR20E, OR4Q2,
POLR1B, CYLC2, OR2L2, STRADB, RNF20, OR4M2B, OR10K2, NPVF, SLC38A1, SMARCAD1, GMNN, CLDN12, GRIA1, GRID2, TMEM225B, TAFA2, OR4N5, OR4F15, KRT28, RGS21, CCR2, OR2L5, GOLGA8N, OR10G7, GRWD1,
MSR1, TMEM178A, IMPG1, LYG2, ARTN, PDK4, CST8, TAAR8, FGF12, ETFRF1, FOXC2, VPS72, PDE8B, DEFB130A, OR6Y1, CNTNAP2, NDNF, PEX7, TRIM64, LDHB, PI3, HINT3, MGAT4C, OR6C2, GPR65,
PCDHB13, TACC1, MEF2C, RRAGB, FAABTP, MIURF, FABP2, TRIM6-TRIM34, OTOL1, GIMD1, GABRR2, NEU3, PCDHGB3, STEAP2, NPFFR2, CR1, PABPC5, MFSD11, ASB14, UGT3A1, CLEC1B, EFCAB3, ATP6V0D2, SMCP, OR52J3,
RBMX, OR5AR1, CEP128, DSG4, OR2A7, DRC8, MRPS35, PCDHB11, OR4Q3, LYRM9, PCNX4, TAX1BP1, SLC26A3, KCNJ2, CRISP2, FCER1A, VSIG2, DEFB114, OR4P4, CERKL, ADAMTS13, GTPBP1, ARHGEF26, PITRM1, MC2R,
SPDYE8, DMXL1, ADH7, CLEC3B, GIMAP2, SLC38A9, PMEL, REXO2, IFNG, GPRC6A, SNRPN, GLMN, DORIP1, SFTA2, TAS2R10, RGS18, PPIAL4E, DDAH1, UCHL1, RPE65, GPC3, FMO4, TAAR9, GJE1, OR4L1,
OR5L1, KRT24, OR2AP1, GOLGA8T, CLEC17A, GOLGA8H, DUXB, SCYL2, DNM3, GOLGA8J, ENTHD1, UBA3, OR4C6, ZNF536, ZNF124, CD200R1, GJA8, DEFB127, SGMS2, PPP1R2C, FUBP3, KBTBD11, TM9SF4, SLC25A16, PCNX1,
EFCAB11, TDP1, HYAL4, AGR3, TNFSF15, SPINT4, THEMIS, ANKEF1, TRIM49D2, ENAM, MYO1B, NLRP4, SHPRH, TRO, CACNG8, GMNC, WDR76, RFPL4AL1, ETNK1, TRAPPC3L, NIPSNAP3A, OR10K1, ZFAND2B, TRIP4, RFPL4A,
ASB11, MFAP1, PCLAF, OR4F17, ZMPSTE24, SPRYD4, PMF1-BGLAP, CPNE2, SLC15A5, CTIF, KLRC1, DHRS9, TTC39C, HLA-DQB2, SLC38A12, CFHR3, IFNE, PRR27, CCNG1, PTP4A1, SSU72L5, GZMH, TRPS1, A1CF, DMAP1,
FMO3, OR13D1, NAT9, CFAP73, GUCY2D, NEBL, LEKR1, UBQLNL, OR10A4, DEFB130B, CSN1S1, OSTN, CASP1, IL23R, PAPPA2, CYB5R4, P2RY13, LYPLAL1, ACSF3, ZNF727, C8A, ITGAV, PTPRQ, SLC5A12, FRMPD4,
MIPEP, MSRB3, CD163, GFRA1, C6orf89, FAM47E-STBD1, CDKL4, TRPM8, LPAR4, FANCC, OR5L2, OR52E1, LRRC28, IAH1, SOX4, KERA, RNASE12, SPX, EXOSC3, TRIM73, KLHL8, UBASH3B, WDR72, ING4, OR10AG1,
AMTN, CABLES1, SMIM30, OR4N2, RBL1, PCDHA5, CXCL8, OR51A7, MLPH, MYPN, AK5, OR51M1, OPN3, KCNF1, SLC38A6, NUBPL, IL5, HADH, KLHL10, KDM3A, OR8J2, PLD3, SCYGR2, SLC22A7, TMEM106B,
RUNX1, KLRC4, PIGA, CDC14A, MUC21, HSFY2, OR2AT4, PA2G4, CDCA4, WDR54, OR4C16, IQCF5, DTX3L, APOL3, KRTAP8-1, SCTR, REG3A, VWA5A, CAPN13, DISP1, KIF20B, RBMXL2, LOC100996750, SHROOM3, IBSP,
OR52H1, HAUS2, KRTAP19-3, ZKSCAN2, SEMG1, OR5B2, ATP1B3, SNU13, OR12D2, CYLC1, TMEM106A, MYRFL, DCN, QPCT, GTPBP8, CSF1, GLIS3, OR8B8, PFDN4, OR7G2, LRRC57, OR4C11, KLF7, NPIPB8, OMD,
TMEM252, LGSN, FFAR4, CRISP3, MRPL54, RGMB, PIK3C2G, FUT5, P2RY12, MBNL2, ITFG1, OR5A2, OR4M1, MMP1, SLC9A9, OR5P2, SORBS3, COL4A2, PLEKHG7, PCDHA6, ZNF770, DCTN3, MTUS2, TNMD, S1PR1,
H2BC4, PRKCH, OR6C6, DTX4, RAB44, MRPL15, ADAM28, ABCA10, OR11H4, PHLPP1, SKA3, TXLNB, MYCN, NEUROD1, TMC5, IL31RA, CARD18, SPAG6, XIRP2, IL18R1, HSD17B2, CSRP3, KRTAP4-9, TBX6, AASDHPPT,
TLR10, IFT22, LIX1, SLC13A1, ADAD1, GLYATL3, OR5H6, MUC15, CSDE1, PCDHB14, OR7A5, CXCL11, OR7C1, LYRM7, POU2F1, CHMP6, IDO2, CMC2, ERMP1, OR4K5, APBB1IP, ABCC9, ZNF620, PPIG, TRPC1,
CD163L1, POLR3F, ERV3-1, GFRAL, MON1B, CUTC, ATP11C, CRNKL1, KLHL41, TMPRSS11D, RBM27, OR4K2, KRT222, RGS1, BCS1L, EHF, TAS2R39, IMMP1L, CXXC4, CD101, NEO1, OR2L3, GHRHR, DEFB107B, ERCC1,
OR5T1, PRXL2A, RNASE7, PMEPA1, ELMOD1, MARCHF9, IFI16, CLEC2D, CMKLR2, SUGCT, OR2T11, ZNF619, CLEC7A, SNX12, PLGLB2, COL14A1, CNBD1, PRKG2, ACSS3, TNFRSF11B, LUZP2, GRAMD2B, MRNIP, CLCN5, NMUR2,
GYS2, MGA, CLDN14, DEFB112, DEFB110, PRKG1, OR8S1, ERC2, RAPGEF3, GGA1, AGPAT5, RPS8, ZNF117, GOLGA8Q, ARHGEF10L, GABRG2, NUP133, DEFB106A, TNFAIP3, CLCA4, BRINP2, SPATA31F1, SERF1A, GABRG1, RFTN2,
OR5I1, ZNF444, BCAS4, POSTN, OR8K1, IL33, ZBED3, SERF1B, MMP10, PAK4, MARCHF7, KDM8, UGT2A2, UTP14C, MYL6B, LECT2, ABCA12, LIPJ, AKR1E2, ARB2A, ZSCAN5C, PPIAL4H, FER1L5, FMC1-LUC7L2, NR2F1,
MEI4, ADRA1B, OR52D1, CDC16, KANSL3, LYZL4, FOXG1, SDF2L1, VCX3B, SLC39A13, KRT35, EHBP1, PPIAL4D, TOX4, ZBTB37, RNF182, CNKSR2, ATF7IP, TMPRSS4, PPIAL4G, OR8J1, STX19, PCDHGC3, KRT39, BRIX1,
MOGAT1, DAZL, CCT3, TUBGCP4, CRISP1, ADPRH, SLC25A46, SLCO1B3, SULT1E1, MPV17L, YY2, GNG11, KIF2B, MS4A1, LRRN3, TSPAN19, IL15, CR2, OR7C2, SAMD9L, PCDHA10, MFN1, UNCX, FNDC7, NDUFA8,
CLPSL1, ASB4, DTHD1, TRPA1, L3MBTL1, FAM240A, RBM33-DT, METTL2B, KLB, FYCO1, ABCB1, PCGF6, CAPN7, HECA, RNASE9, APOOL, NBPF19, SCO1, CD200R1L, GPA33, IFNAR1, CHCHD2, NDEL1, GSTA5, NKAPL,
OR9I1, DLX1, OR14J1, LRRIQ1, TRIM22, VANGL2, OR8H3, CRYAB, ZMAT4, STARD3NL, HIF1AN, AP1AR, SLC11A2, HTR3B, OR5M3, INPP1, CFH, CFAP65, JAGN1, OR51B2, OR2J1, MGP, CFAP126, TRPC7, LGALS9C,
OR6C68, MTLN, CWC22, TMEM268, PLPPR5, ZNF830, TOGARAM2, RAB33B, ARL13A, LSM6, SPATA31G1, SSU72L3, WDR11, GOLGA8B, ABAT, MRPS30, RBM46, PTPMT1, COG6, JHY, LRP12, KCNMB3, FOSB, IL20RB, PCDHB3,
LYST, SLC39A14, BMP4, JAK2, CAP1, CACYBP, RCBTB2, EQTN, TSLIG1, MYO3A, BPIFA3, GPR52, MPP2, MAGEB10, OR51G2, OR5H15, CASP4, TRIM40, PNN, EPYC, DNAJB13, HYLS1, SNX7, OR4C13, GPATCH2L,
LMO1, NME4, HSF2, LRRC69, MCOLN1, LARP7, SLC35B1, OR2G6, OR10A3, EPC1, PPP4R4, VSTM4, PCDHA4, ANXA1, ANKS4B, OR4N4, PCDH10, SCN3A, ST8SIA3, MBOAT4, CCL18, PM20D1, PATE4, TRPM3, NXPE3,
SERPINI2, DMRTA1, KIAA0825, LTBP1, PCDHB16, ANKRD1, SEC11C, COX6A2, OR4C45, HOXB4, CLCN3, TRIM23, LMOD3, ASXL3, RNASEL, DHRS2, MPZL3, SEC24C, NANS, SELENOK, FAM204A, OPN5, DSCAM, MACC1, ZNF585A,
BRD3OS, COL28A1, CSNK2A2IP, ZNF677, ALG13, CEACAM21, ACAD10, TCEAL2, CDC42EP3, ANKUB1, DNAJA1, DEFB105B, FUNDC2, CELA2B, HRNR, OR10G8, CYP7A1, DBF4B, CASQ2, FAM216A, OR8J3, ACOT12, OR1B1, H4C7, LRRTM1,
CFHR4, SRI, PYROXD1, TBX19, FBXW10, OR2L13, OR10A7, CD300E, COX6C, ZBTB8A, ZNF519, LCE1F, S100G, GSTA1, RPL4, BPIFB6, MAB21L2, GLYAT, PCDHGA3, PAMR1, APTX, IGSF6, RNF125, ARHGAP11B, RNF180,
ATP12A, MSX2, OCLN, DUSP12, OR5F1, TMEM63B, FIGN, OR5T3, C8B, BROX, DLC1, TRMT5, OBI1, FAM9B, AP2B1, PIAS1, WBP2NL, JAM2, OTX2, MUC13, TVP23B, ARMCX5, ETDB, UPF3B, DDX59-AS1,
GPR4, ZPBP, EIF3E, GJA1, LARGE1, ZFC3H1, CDH12, GPC6, MTAP, MGAM, ZMYM4, CYBB, NSUN3, C1GALT1, OR10A2, SH2D4B, DCAF8, OR4C12, MSH5, APOD, IPO7, TTLL3, NME5, RBBP5, PLGLB1,
LMNTD2, KDSR-DT, KRT32, GUCY2F, ATF7, GLYATL2, GSDMC, KRTAP3-3, CCDC81, WASHC4, DYRK1A, POLR3B, GABRR3, ANKH, PACRGL, RASSF7, TSHR, ZNF300, TRPC5OS, OR9A2, IMPG2, HTATIP2, GPHN, ZBTB41, POLR3E,
EFCAB13, RAI1, CWF19L1, GPX2, CES5A, KRTAP3-2, RIOK2, HSPA1B, P2RY2

Set: HOXC4
homeobox C4. This gene belongs to the homeobox family of genes. The homeobox genes encode a highly conserved family of transcription factors that play an important role in morphogenesis in all multicellular organisms. Mammals possess four similar homeobox gene clusters, HOXA, HOXB, HOXC and HOXD, which are located on different chromosomes and consist of 9 to 11 genes arranged in tandem. This gene, HOXC4, is one of several homeobox HOXC genes located in a cluster on chromosome 12. Three genes, HOXC5, HOXC4 and HOXC6, share a 5' non-coding exon. Transcripts may include the shared exon spliced to the gene-specific exons, or they may include only the gene-specific exons. Two alternatively spliced variants that encode the same protein have been described for HOXC4. Transcript variant one includes the shared exon, and transcript variant two includes only gene-specific exons. [provided by RefSeq, Jul 2008] (NCBI Entrez Gene Database, 3221)
Link: https://ncbi.nlm.nih.gov/gene/3221
